Organism: Mus musculus
Source: Gene Ontology annotations
Aspect: molecular function
Evidence codes: IEA electronic annotation; ISO sequence orthology; ISS sequence or structural similarity

Genes annotated directly (1):
- Jmjd6 (jumonji domain containing 6): enables, ISS; ISO (directly negatively regulates molecular condensate scaffold activity); IEA; ISO

GO term: peptidyl-lysine 5-dioxygenase activity
Catalysis of the reaction: L-lysyl-[protein] + 2-oxoglutarate + O2 = (5S)-5-hydroxy-L-lysyl-[protein] + succinate + CO2.
Identifier: GO:0070815
Synonyms: peptide-lysine 5-dioxygenase activity; protein lysine hydroxylase activity
Parent terms: is a 2-oxoglutarate-dependent dioxygenase activity; is a catalytic activity, acting on a protein
